Gene set: Primary Focal Segmental Glomerulosclerosis
Species: Homo sapiens
Database: Harmonizome dataset DisGeNET Gene-Disease Associations
Link: https://www.disgenet.org/browser/0/1/0/C1709661
Set type: disease
Association: gene-disease associations curated from genetic association studies
Measurement: genetic association by data aggregation from genome-wide association and other genetic association studies

Genes (17):
BEST1, ACE, MYH9, APOL1, CD44, SYNPO, TRPC6, ILK, CD80, PAX2, KLF15, ACTN4, CD2AP, NPHS2, PTPRO, HLA-A, TNF
